egg activation
Danio rerio, FishEnrichr library Phenotype GeneRIF Predicted zscore

Set type: genes predicted for the term from their co-expression with genes already linked to it

Genes (53):
l1camb, slc8a4a, mtbl, vat1, nav3, slit1a, cct2, fez1, mapk10, kcnip3b, kif5aa, mif, kif1b, vipas39, mxtx2, stmn4, cdk5r1b, hint2, sult4a1, slc24a5, cers1, slc7a6os, pmela, ppm1e, cntn1b,
olfm1b, pcdh17, dner, sema5a, hsp70.3, gcgrb, rtn4b, slc45a2, bhlhe40, sim1a, kidins220b, vamp2, tm4sf4, olfm1a, cebp1, fgf1a, lgr4, nrg1, atp6ap2, hdac9b, mitfa, ntrk3a, hsp90aa1.2, gpia, npas4a,
celf2, nsfa, atp6v1aa
